Organism: Candida albicans SC5314
Source: Gene Ontology annotations
Aspect: molecular function
Evidence codes: IBA biological aspect of ancestor; IDA direct assay

Genes annotated directly (3):
- CUP9 (transcription factor CUP9): enables, IBA
- ZCF21 (Zcf21p): enables, IDA PMID:26700268
- ZCF8 (Zcf8p): enables, IDA PMID:34781731

GO term: DNA-binding transcription repressor activity, RNA polymerase II-specific
A DNA-binding transcription factor activity that represses or decreases the transcription of specific gene sets transcribed by RNA polymerase II.
Identifier: GO:0001227
Synonyms: RNA polymerase II transcription regulatory region sequence-specific DNA binding transcription factor activity involved in negative regulation of transcription; transcriptional repressor activity, RNA polymerase II transcription regulatory region sequence-specific DNA binding
Parent terms: is a DNA-binding transcription factor activity, RNA polymerase II-specific; is a DNA-binding transcription repressor activity
